Organism: Caenorhabditis elegans
Source: Alliance of Genome Resources disease annotations
Evidence codes: IEA electronic annotation

Associated genes (1):
- let-60 (Ras protein let-60): implicated via orthology, IEA based on NRAS (Hsa)

Disease: Noonan syndrome 6
A Noonan syndrome that has material basis in heterozygous mutation in the NRAS gene on chromosome 1p13.
Identifier: DOID:0060584
Synonyms: NS6
Parent terms: is a autosomal dominant disease; is a Noonan syndrome
